Organism: Homo sapiens
Source: miEAA, GO Annotations indirect mature

microRNAs (383):
hsa-let-7a-5p, hsa-let-7b-5p, hsa-let-7c-5p, hsa-let-7d-5p, hsa-let-7e-5p, hsa-let-7f-5p, hsa-let-7g-5p, hsa-let-7i-5p, hsa-miR-1-3p, hsa-miR-100-3p, hsa-miR-101-3p, hsa-miR-103b, hsa-miR-106a-3p, hsa-miR-106a-5p, hsa-miR-106b-3p, hsa-miR-106b-5p, hsa-miR-107, hsa-miR-10a-5p, hsa-miR-10b-5p, hsa-miR-1178-5p, hsa-miR-1206, hsa-miR-1233-3p, hsa-miR-1233-5p, hsa-miR-124-3p, hsa-miR-1245b-3p,
hsa-miR-1247-3p, hsa-miR-1249-5p, hsa-miR-1252-5p, hsa-miR-125a-5p, hsa-miR-125b-5p, hsa-miR-126-3p, hsa-miR-1260a, hsa-miR-1260b, hsa-miR-1275, hsa-miR-128-1-5p, hsa-miR-128-3p, hsa-miR-129-1-3p, hsa-miR-129-2-3p, hsa-miR-129-5p, hsa-miR-1294, hsa-miR-1305, hsa-miR-130a-3p, hsa-miR-130b-3p, hsa-miR-130b-5p, hsa-miR-1322, hsa-miR-1324, hsa-miR-1343-5p, hsa-miR-135a-5p, hsa-miR-138-1-3p, hsa-miR-138-5p,
hsa-miR-139-3p, hsa-miR-140-5p, hsa-miR-141-3p, hsa-miR-142-5p, hsa-miR-145-5p, hsa-miR-149-3p, hsa-miR-149-5p, hsa-miR-151a-3p, hsa-miR-153-5p, hsa-miR-1538, hsa-miR-154-5p, hsa-miR-155-5p, hsa-miR-15a-5p, hsa-miR-15b-5p, hsa-miR-16-5p, hsa-miR-17-5p, hsa-miR-181a-5p, hsa-miR-181b-5p, hsa-miR-1825, hsa-miR-1827, hsa-miR-183-3p, hsa-miR-186-5p, hsa-miR-188-3p, hsa-miR-18a-3p, hsa-miR-18a-5p,
hsa-miR-18b-5p, hsa-miR-1908-5p, hsa-miR-1910-3p, hsa-miR-1914-3p, hsa-miR-192-5p, hsa-miR-193a-3p, hsa-miR-193b-3p, hsa-miR-195-5p, hsa-miR-196b-5p, hsa-miR-197-3p, hsa-miR-199a-5p, hsa-miR-199b-5p, hsa-miR-19a-3p, hsa-miR-19b-3p, hsa-miR-200b-3p, hsa-miR-200c-3p, hsa-miR-200c-5p, hsa-miR-203a-3p, hsa-miR-203a-5p, hsa-miR-205-5p, hsa-miR-20a-5p, hsa-miR-20b-5p, hsa-miR-21-5p, hsa-miR-210-3p, hsa-miR-211-3p,
hsa-miR-2110, hsa-miR-217-5p, hsa-miR-218-2-3p, hsa-miR-22-3p, hsa-miR-221-3p, hsa-miR-223-3p, hsa-miR-224-3p, hsa-miR-23b-3p, hsa-miR-24-3p, hsa-miR-2467-3p, hsa-miR-2682-5p, hsa-miR-26a-1-3p, hsa-miR-26a-5p, hsa-miR-26b-5p, hsa-miR-27a-3p, hsa-miR-27a-5p, hsa-miR-296-3p, hsa-miR-299-5p, hsa-miR-302a-5p, hsa-miR-302b-3p, hsa-miR-3064-3p, hsa-miR-3074-3p, hsa-miR-30c-1-3p, hsa-miR-30c-2-3p, hsa-miR-30c-5p,
hsa-miR-3121-3p, hsa-miR-3123, hsa-miR-3124-3p, hsa-miR-3128, hsa-miR-3150a-3p, hsa-miR-3153, hsa-miR-3156-3p, hsa-miR-3156-5p, hsa-miR-3158-5p, hsa-miR-3160-3p, hsa-miR-3175, hsa-miR-3178, hsa-miR-3184-5p, hsa-miR-3196, hsa-miR-32-3p, hsa-miR-32-5p, hsa-miR-324-5p, hsa-miR-329-3p, hsa-miR-329-5p, hsa-miR-330-3p, hsa-miR-331-3p, hsa-miR-335-3p, hsa-miR-335-5p, hsa-miR-338-3p, hsa-miR-339-5p,
hsa-miR-33a-5p, hsa-miR-342-3p, hsa-miR-34a-5p, hsa-miR-34b-5p, hsa-miR-34c-5p, hsa-miR-3609, hsa-miR-3612, hsa-miR-3616-5p, hsa-miR-362-3p, hsa-miR-3620-3p, hsa-miR-3622b-5p, hsa-miR-3657, hsa-miR-3662, hsa-miR-3668, hsa-miR-3671, hsa-miR-3678-3p, hsa-miR-3689d, hsa-miR-3692-3p, hsa-miR-376a-3p, hsa-miR-376b-3p, hsa-miR-377-3p, hsa-miR-377-5p, hsa-miR-378a-3p, hsa-miR-3925-5p, hsa-miR-3927-3p,
hsa-miR-423-5p, hsa-miR-424-5p, hsa-miR-425-5p, hsa-miR-4271, hsa-miR-4272, hsa-miR-4282, hsa-miR-4283, hsa-miR-429, hsa-miR-4302, hsa-miR-4314, hsa-miR-4316, hsa-miR-4327, hsa-miR-433-3p, hsa-miR-4418, hsa-miR-4426, hsa-miR-4446-3p, hsa-miR-4447, hsa-miR-4451, hsa-miR-4453, hsa-miR-4458, hsa-miR-4463, hsa-miR-4464, hsa-miR-4470, hsa-miR-4472, hsa-miR-4487,
hsa-miR-4493, hsa-miR-4496, hsa-miR-4499, hsa-miR-449a, hsa-miR-449b-5p, hsa-miR-449c-5p, hsa-miR-4500, hsa-miR-4524a-3p, hsa-miR-4524b-3p, hsa-miR-4525, hsa-miR-4538, hsa-miR-455-3p, hsa-miR-4642, hsa-miR-4643, hsa-miR-4645-3p, hsa-miR-4647, hsa-miR-4651, hsa-miR-4662a-5p, hsa-miR-4662b, hsa-miR-4665-5p, hsa-miR-4668-5p, hsa-miR-4669, hsa-miR-4680-3p, hsa-miR-4685-5p, hsa-miR-4694-3p,
hsa-miR-4695-5p, hsa-miR-4699-5p, hsa-miR-4715-3p, hsa-miR-4720-5p, hsa-miR-4723-5p, hsa-miR-4725-3p, hsa-miR-4732-3p, hsa-miR-4732-5p, hsa-miR-4735-3p, hsa-miR-4745-3p, hsa-miR-4747-3p, hsa-miR-4747-5p, hsa-miR-4748, hsa-miR-4753-3p, hsa-miR-4755-3p, hsa-miR-4763-5p, hsa-miR-4773, hsa-miR-4778-5p, hsa-miR-4779, hsa-miR-4795-5p, hsa-miR-4799-3p, hsa-miR-4799-5p, hsa-miR-490-5p, hsa-miR-494-3p, hsa-miR-497-3p,
hsa-miR-497-5p, hsa-miR-5006-5p, hsa-miR-500a-5p, hsa-miR-5010-5p, hsa-miR-503-5p, hsa-miR-5089-3p, hsa-miR-509-3-5p, hsa-miR-509-5p, hsa-miR-5093, hsa-miR-5094, hsa-miR-5193, hsa-miR-5194, hsa-miR-5196-3p, hsa-miR-5196-5p, hsa-miR-5197-5p, hsa-miR-519c-3p, hsa-miR-519d-3p, hsa-miR-522-3p, hsa-miR-548ah-5p, hsa-miR-548au-3p, hsa-miR-548av-3p, hsa-miR-548az-5p, hsa-miR-548d-5p, hsa-miR-548g-3p, hsa-miR-548n,
hsa-miR-548t-5p, hsa-miR-555, hsa-miR-5579-3p, hsa-miR-558, hsa-miR-5583-3p, hsa-miR-5587-3p, hsa-miR-5588-5p, hsa-miR-5681b, hsa-miR-569, hsa-miR-5692a, hsa-miR-5698, hsa-miR-573, hsa-miR-576-3p, hsa-miR-577, hsa-miR-584-5p, hsa-miR-589-3p, hsa-miR-590-5p, hsa-miR-607, hsa-miR-608, hsa-miR-6089, hsa-miR-6090, hsa-miR-6124, hsa-miR-6126, hsa-miR-615-3p, hsa-miR-625-3p,
hsa-miR-625-5p, hsa-miR-6499-3p, hsa-miR-6499-5p, hsa-miR-650, hsa-miR-6501-3p, hsa-miR-6511a-5p, hsa-miR-6515-5p, hsa-miR-6516-5p, hsa-miR-660-3p, hsa-miR-660-5p, hsa-miR-663a, hsa-miR-6731-5p, hsa-miR-6732-5p, hsa-miR-6733-5p, hsa-miR-6734-5p, hsa-miR-6738-5p, hsa-miR-6739-5p, hsa-miR-6749-3p, hsa-miR-6752-5p, hsa-miR-6755-5p, hsa-miR-6756-5p, hsa-miR-6757-5p, hsa-miR-6763-5p, hsa-miR-6766-5p, hsa-miR-6778-5p,
hsa-miR-6780b-5p, hsa-miR-6781-5p, hsa-miR-6787-5p, hsa-miR-6788-5p, hsa-miR-6797-5p, hsa-miR-6798-5p, hsa-miR-6799-5p, hsa-miR-6805-5p, hsa-miR-6806-5p, hsa-miR-6807-3p, hsa-miR-6808-5p, hsa-miR-6815-3p, hsa-miR-6820-5p, hsa-miR-6825-5p, hsa-miR-6829-5p, hsa-miR-6831-5p, hsa-miR-6837-5p, hsa-miR-6842-5p, hsa-miR-6845-3p, hsa-miR-6846-5p, hsa-miR-6848-5p, hsa-miR-6851-5p, hsa-miR-6867-5p, hsa-miR-6868-5p, hsa-miR-6870-5p,
hsa-miR-6871-5p, hsa-miR-6878-5p, hsa-miR-6881-3p, hsa-miR-6881-5p, hsa-miR-6893-5p, hsa-miR-6894-3p, hsa-miR-7110-5p, hsa-miR-7111-5p, hsa-miR-7113-3p, hsa-miR-7113-5p, hsa-miR-758-5p, hsa-miR-765, hsa-miR-7845-5p, hsa-miR-7849-3p, hsa-miR-8055, hsa-miR-8065, hsa-miR-8085, hsa-miR-8485, hsa-miR-874-3p, hsa-miR-877-3p, hsa-miR-885-3p, hsa-miR-889-3p, hsa-miR-9-3p, hsa-miR-9-5p, hsa-miR-92a-2-5p,
hsa-miR-92a-3p, hsa-miR-92b-3p, hsa-miR-93-5p, hsa-miR-935, hsa-miR-939-5p, hsa-miR-940, hsa-miR-98-3p, hsa-miR-98-5p

microRNA set: DNA-binding transcription activator activity (GO:0001216)
